Organism: Homo sapiens
Source: Harmonizome dataset HuGE Navigator Gene-Phenotype Associations
Set type: phenotype
Association: gene-phenotype associations by automated GWAS curation
Measurement: genetic association by text-mining

Genes (15):
- C2 (complement C2)
- CFB (complement factor B)
- MT-ATP6 (mitochondrially encoded ATP synthase 6)
- OPA1 (OPA1 mitochondrial dynamin like GTPase)
- LIPC (lipase C, hepatic type)
- CISD2 (CDGSH iron sulfur domain 2)
- WFS1 (wolframin ER transmembrane glycoprotein)
- CFH (complement factor H)
- MT-ND5 (mitochondrially encoded NADH dehydrogenase 5)
- HTRA1 (HtrA serine peptidase 1)
- MT-ND1 (mitochondrially encoded NADH dehydrogenase 1)
- MT-ND6 (mitochondrially encoded NADH dehydrogenase 6)
- OPA3 (outer mitochondrial membrane lipid metabolism regulator OPA3)
- ARMS2 (age-related maculopathy susceptibility 2)
- C3 (complement C3)

Gene set: Optic Atrophy
Xref MGI. (Human Disease Ontology, DOID_5723)
